Gene set: glucosidase
Organism: Homo sapiens
Source: Harmonizome dataset GeneRIF Biological Term Annotations
Set type: biological term
Association: gene-biological term associations from literature-supported statements describing functions of genes
Measurement: association by literature curation

Genes (9):
- APOE (apolipoprotein E)
- CRISP1 (cysteine rich secretory protein 1)
- GAA (alpha glucosidase)
- GANAB (glucosidase II alpha subunit)
- GBA1 (glucosylceramidase beta 1)
- GOSR1 (golgi SNAP receptor complex member 1)
- GRB2 (growth factor receptor bound protein 2)
- MOGS (mannosyl-oligosaccharide glucosidase)
- TP53 (tumor protein p53)
